Relations of Homo sapiens ARHGAP10 in curated interaction databases, through Pathway Commons

ARHGAP10 interacts with ANKS1A (IntAct/BioGRID) [PMID 25814554]; ARF6 (BioGRID) [PMID 16527809]; ARHGAP26 (IntAct/BioGRID) [PMID 27173435, 28514442, 33961781]; BRD2 (BioGRID) [PMID 31753913]; C2CD2 (IntAct/BioGRID) [PMID 26186194, 28514442, 33961781]; CDC37 (BioGRID) [PMID 33961781]; CDC42 (BioGRID) [PMID 11432776]; ESR1 (IntAct/BioGRID) [PMID 31527615]; FBXW8 (BioGRID) [PMID 31343991]; FOXQ1 (IntAct/BioGRID) [PMID 25609649]; H1-1 (IntAct/BioGRID) [PMID 30021884]; HNRNPH1 (BioGRID) [PMID 26760575]; HNRNPL (BioGRID) [PMID 28611215]; HRAS (BioGRID) [PMID 30655611]; MKI67 (IntAct/BioGRID) [PMID 26949251]; NRXN1 (IntAct/BioGRID) [PMID 27173435]; PAK2 (HPRD) [PMID 15471851]; PKN1 (HPRD) [PMID 11432776]; PKN3 (IntAct/BioGRID/HPRD) [PMID 11432776, 32707033]; PRKN (BioGRID) [PMID 35509820]; PTK2B (IntAct/BioGRID) [PMID 32707033]; PTPN12 (IntAct/BioGRID) [PMID 27880917, 28675297]; RHOA (BioGRID) [PMID 11432776, 32203420]; SETD1A (BioGRID) [PMID 31076518]; SH3BP2 (IntAct/BioGRID) [PMID 25814554].
ARHGAP10 interacts with SYT2 (BioGRID) [PMID 33961781]; VIRMA (BioGRID) [PMID 29507755]; YWHAQ (BioGRID) [PMID 15161933].
ARHGAP10 is in a complex with CTNNA1 (CORUM) [PMID 16184169].